Gene set: response to oxygen radical (GO:0000305)
Species: Caenorhabditis elegans
Database: WormEnrichr library GO Biological Process GeneRIF Predicted zscore
Set type: genes predicted for the term from their co-expression with genes already linked to it

Genes (200):
aat-5, abts-3, ace-2, acy-3, adah-1, adt-2, akap-1, alh-3, ampd-1, atgp-1, azin-1, B0303.11, B0546.3, bar-1, C34F6.10, C37C3.2, C44H9.5, C45G7.13, camt-1, catp-7, cdh-1, cebp-1, ceh-18, cest-26, cpna-1,
cpz-2, crim-1, cst-2, daf-4, daf-5, dapk-1, deb-1, dep-1, dlk-1, dnbp-1, dre-1, drh-2, eat-6, eef-1A.2, egl-10, egl-15, egl-19, egl-4, egl-44, egl-8, eps-8, esyt-2, ets-4, exc-5, F07A11.4,
F07H5.5, F21D12.3, F28C1.3, F32B5.6, F32B5.7, F46G10.2, F54D1.6, F55H12.3, F59E12.16, F59E12.6, fbl-1, fbxl-1, fdgt-1, gap-1, gbb-1, gcy-28, gei-1, gfrl-1, glt-4, gon-1, gon-2, gpcp-1, hda-4, hif-1, hir-1,
hxk-3, ifb-2, ifo-1, ilcr-1, inx-16, ipgm-1, itx-1, jac-1, jph-1, K02A6.3, K02D10.1, K02F3.2, kcc-2, kin-1, kin-2, klf-1, klp-4, lec-3, let-756, lev-10, lfe-2, lgc-50, lin-14, lin-2, lin-59,
lpr-2, mak-1, maph-1.1, math-26, math-3, mca-3, mef-2, mgl-2, mlk-1, mml-1, mnk-1, mpz-1, mrp-1, mrp-2, ncr-1, ncs-2, ncx-2, ndnf-1, nep-11, nep-2, nhl-1, nhr-120, nhr-126, nhr-14, nhr-144,
nhr-45, nhr-5, nhr-88, nhx-8, nkb-1, nxf-1, olrn-1, pan-1, par-1, pde-4, pde-6, pes-7, pezo-1, plc-1, plc-2, pld-1, pod-2, ppm-2, prk-1, ptp-1, ptr-8, R07E3.1, rbc-1, rig-6, rskn-2,
saeg-1, shn-1, slo-1, sma-10, sma-9, smp-2, snf-3, srr-4, T01E8.1, T12D8.9, T23F2.2, tag-151, tat-2, tax-6, tbc-14, tep-1, toe-4, tom-1, tpa-1, tps-1, trak-1, tub-2, unc-116, unc-13, unc-14,
unc-16, unc-32, unc-36, unc-44, unc-49, unc-53, unc-73, unc-82, unc-83, unk-1, uso-1, vab-19, vhp-1, wdr-62, xbx-5, Y15E3A.4, Y47G6A.5, Y70G10A.3, Y71G10AR.4, ZC190.4, zfh-2, ZK121.2, ZK470.2, zoo-1, ztf-17
